Organism: Rattus norvegicus
Source: Gene Ontology annotations
Aspect: biological process
Evidence codes: IEA electronic annotation; ISO sequence orthology

Genes annotated directly (3):
- Nrp2 (neuropilin 2): involved in, ISO
- Nrp1 (neuropilin 1): involved in, IEA; ISO
- Sema3a (semaphorin 3A): involved in, ISO

GO term: facioacoustic ganglion development
The process whose specific outcome is the progression of an acoustico-facial VII-VIII ganglion complex over time, from its formation to the mature structure.
Identifier: GO:1903375
Synonyms: acoustico-facial VII-VIII ganglion complex development; acousticofacial ganglion development; facio-acoustic ganglion complex VII-VIII development; facio-acoustic ganglion development; facio-acoustic VII-VIII ganglion complex development
Parent terms: is a cranial ganglion development
